hsa-miR-563
Homo sapiens, Harmonizome dataset TargetScan Predicted Conserved microRNA Targets

microRNA 563. microRNAs (miRNAs) are short (20-24 nt) non-coding RNAs that are involved in post-transcriptional regulation of gene expression in multicellular organisms by affecting both the stability and translation of mRNAs. miRNAs are transcribed by RNA polymerase II as part of capped and polyadenylated primary transcripts (pri-miRNAs) that can be either protein-coding or non-coding. The primary transcript is cleaved by the Drosha ribonuclease III enzyme to produce an approximately 70-nt stem-loop precursor miRNA (pre-miRNA), which is further cleaved by the cytoplasmic Dicer ribonuclease to generate the mature miRNA and antisense miRNA star (miRNA*) products. The mature miRNA is incorporated into a RNA-induced silencing complex (RISC), which recognizes target mRNAs through imperfect base pairing with the miRNA and most commonly results in translational inhibition or destabilization of the target mRNA. The RefSeq represents the predicted microRNA stem-loop. [provided by RefSeq, Sep 2009] (NCBI Entrez Gene Database, 693148)

Link: http://www.targetscan.org/cgi-bin/targetscan/vert_70/targetscan.cgi?mirg=hsa-miR-563
Set type: microRNA
Association: target gene-microRNA associations predicted using conserved miRNA seed sequences
Measurement: association by computational motif search

Genes (70):
CALML4 COL3A1 C1orf162 RNF111 PTCHD1 REEP1 WNK4 KDM6A EPB41L1 SMIM13 WNK3 N4BP3 HNRNPA2B1 CCDC71L ZCCHC12 TTC28 AEBP2 C2orf69 CYP1B1 NPAS3 FRAS1 SETBP1 DUSP4 PBRM1 HMGN2
TRIM2 GPC6 SRSF7 IL33 NFIA SMURF1 ELAVL4 TCF12 KRABD4 MDGA2 MINK1 TBC1D15 CD83 AFF3 USP14 CREG2 AFF4 STAC FBN1 SINHCAF ACVR2A PRIM1 ATG14 STRIP2 NFAT5
NUDT4 MARCKS CLCN5 PDE11A PACSIN1 MYRF GID4 ANKRD40 SPRED1 PTP4A1 LRRC55 ARRB1 PLAG1 GPAM RUNX1T1 METTL8 STRN DCP1A LPP FRMPD4
